Organism: Homo sapiens
Source: miEAA, NPInter mature

microRNAs (61):
hsa-miR-1208 hsa-miR-1231 hsa-miR-124-3p hsa-miR-1252-5p hsa-miR-1257 hsa-miR-1264 hsa-miR-1283 hsa-miR-1323 hsa-miR-1324 hsa-miR-141-3p hsa-miR-143-3p hsa-miR-16-2-3p hsa-miR-17-3p hsa-miR-182-3p hsa-miR-195-3p hsa-miR-200a-3p hsa-miR-205-3p hsa-miR-2113 hsa-miR-218-1-3p hsa-miR-221-3p hsa-miR-222-3p hsa-miR-27a-3p hsa-miR-27b-3p hsa-miR-299-3p hsa-miR-29a-3p
hsa-miR-29b-1-5p hsa-miR-29b-2-5p hsa-miR-3126-3p hsa-miR-3185 hsa-miR-320a-3p hsa-miR-320b hsa-miR-320c hsa-miR-320d hsa-miR-379-3p hsa-miR-411-3p hsa-miR-4271 hsa-miR-4288 hsa-miR-4307 hsa-miR-452-3p hsa-miR-494-3p hsa-miR-497-3p hsa-miR-498-5p hsa-miR-506-3p hsa-miR-520f-3p hsa-miR-548a-3p hsa-miR-548d-3p hsa-miR-548e-3p hsa-miR-548f-3p hsa-miR-548g-3p hsa-miR-548l
hsa-miR-548o-3p hsa-miR-548x-3p hsa-miR-570-3p hsa-miR-579-3p hsa-miR-590-3p hsa-miR-607 hsa-miR-626 hsa-miR-632 hsa-miR-636 hsa-miR-660-5p hsa-miR-936

microRNA set: HECTD2
